Organism: Homo sapiens
Source: Enrichr library Rummagene signatures
Set type: gene sets mined from supplementary tables of open-access papers
Resource: https://rummagene.com/

Labelled up (172):
SLC39A10, SLC5A6, CDC25B, ANLN, TMEM158, RFC3, CXCL1, GINS1, LY6G6D, MAP7D2, TGFBI, AZGP1, KIF4A, DNAAF11, CKS2, MAD2L1, ETV4, ATAD2, MMP7, SGO2, AURKA, PNPT1, NELFCD, NME1, FXYD5,
DACH1, S100A2, MACC1, AHCY, WNT2, GTF2IRD1, CLDN1, JADE3, CEP55, CDC6, NUF2, PDCD2L, SHMT2, UTP4, SOX9, CDH3, LRP8, OSBPL3, KIF11, APCDD1, TEX30, SPC25, PRC1, RPP40, BUB1B,
NFE2L3, TPX2, GPSM2, DUSP14, RNASEH2A, CSE1L, GGCT, CDK1, NANP, CDCA3, CXCL2, PMEPA1, NUDCD1, EGFL6, RACGAP1, FIGNL1, GTF3A, LAPTM4B, KIF15, ESM1, RNF43, CMSS1, CDKN3, PTTG1, TTI1,
SLCO1B3, AJUBA, AGT, WDR43, INHBA, DLGAP5, ZNRF3, GALNT6, BORA, XPOT, COL10A1, NMU, RAD54B, HILPDA, KIF20A, HS6ST2, PPBP, ASCL2, TEAD4, ERP27, NOP2, GPR143, TOMM34, EPHX4, TRIB3,
NCAPG2, RAD51AP1, MMP1, ZIC2, CTHRC1, TTK, MMP12, SP5, SLC7A5, PSMG1, RRM2, NUSAP1, CCNB1, CYP4X1, KIF4B, CENPA, PRMT3, NPTX2, HSPH1, DTL, WNT5A, MMP10, HMMR, TCFL5, CLDN2,
CKMT2, TRIP13, PSAT1, ORC6, SLCO1B7, PTTG2, LRP11, SLCO1B1, TOP2A, SCD, MRGBP, FOXQ1, MMP3, PUS7, BYSL, RUVBL1, COL11A1, DGAT2, SLC35D3, DPEP1, UBE2T, CDCA5, NCAPG, KLK6, CEMIP,
ZNF239, TMEM97, SKA3, UBE2C, CXCL3, WDR12, VSNL1, CDK4, C2CD4A, RNF183, DKC1, POLR1G, DDIAS, PPIL1, KIF18A, RASSF10, PTTG3P, CEL, KRT80, CXCL11, KRT23, MCM2

Set: PMC5830953-3452739.f1.docx-1-Up-regulated Genes
Study: PMC5830953
